# glycogen storage disease IXD

Organism: Drosophila melanogaster
Source: Alliance of Genome Resources disease annotations
Evidence codes: IEA electronic annotation

A glycogen storage disease IX that is characterized by X-linked inheritance of variable exercise-induced muscle weakness or stiffness that has material basis in mutation in the PHKA1 gene on chromosome Xq13.

Associated genes (1):
- CG7766 (uncharacterized protein): implicated via orthology, IEA based on PHKA1 (Hsa), Phka1 (Mmu)

Identifier: DOID:0111040
Synonyms: glycogenosis due to muscle phosphorylase kinase deficiency; glycogenosis type 9D; glycogenosis type 9E; glycogenosis type IXd; glycogenosis type IXe; glycogen storage disease due to muscle phosphorylase kinase deficiency
Parent terms: is a glycogen storage disease IX; is a X-linked recessive disease
